Disease: primary autosomal recessive microcephaly 19
Species: Homo sapiens
Database: Rat Genome Database disease ontology annotations
Description: A primary autosomal recessive microcephaly that has material basis in homozygous or compound heterozygous mutation in the COPB2 gene on chromosome 3q23.
Identifier: DOID:0070281
Synonyms: MCPH19
Parent terms: is a autosomal recessive primary microcephaly
Evidence codes: IAGP association of genotype and phenotype

Genes annotated directly (1):
- COPB2 (coat protein complex I subunit beta 2): IAGP from ClinVar; IAGP from OMIM; IAGP from ClinVar PMID:25741868; 1 more
